hsa-miR-320d
Homo sapiens, Harmonizome dataset TargetScan Predicted Conserved microRNA Targets

Link: http://www.targetscan.org/cgi-bin/targetscan/vert_70/targetscan.cgi?mirg=hsa-miR-320d
Set type: microRNA
Association: target gene-microRNA associations predicted using conserved miRNA seed sequences
Measurement: association by computational motif search

Genes (786):
CCR7, ITPK1, RBM24, BOD1L1, ARL8B, SLC28A3, PLEKHA5, KCNS3, RIT1, CDH20, TANC1, ARFIP1, DAZAP1, MED21, KIAA0825, TIMM8B, RASA1, MLLT3, COPS2, SPOPL, CDK13, KDSR, DHX15, ASH2L, VDAC1,
NRK, SLCO1A2, NPAS2, PCDH19, NR2E3, KITLG, RCN2, SMARCD2, CTSV, PLPPR1, SEC63, PBX1, GNAI1, NKX2-4, PBX3, BMPR1A, CCDC152, RGS9BP, OSTC, RAD21, GABPB1, GOLGA1, BANP, TRIAP1, LIMCH1,
GLIS3, PRKAG2, RAI2, C4orf33, PTEN, ZDHHC15, NABP1, IPO5, GMCL1, TSC22D4, EIF2B1, MRFAP1, RAC1, QSOX2, PHF1, VPS37B, DCC, SNTB1, KIF26A, MN1, CYRIB, FANCF, ARMCX2, ING5, MTMR12,
FOXQ1, EREG, DLX1, HAS3, AKAIN1, TPM3, IGF2BP3, TMEM108, TRAPPC8, PSMF1, RAB3GAP2, KDM7A, ARPP19, CHIC1, CDK6, LMO3, OLIG3, PALM2AKAP2, ZSWIM6, MIER3, SCOC, HECA, HELZ, TGOLN2, VIM,
PARP8, LHFPL3, CKAP5, PLXNC1, LAMP1, RUSF1, RCBTB2, SFTA3, PCSK6, MINDY2, TSHZ3, NCAPD3, PCSK7, ALKBH5, POPDC1, ZC3H12C, TAMALIN, SLC6A8, MSI2, RASSF8, BMP6, N4BP1, ARF1, FLRT3, KLHL36,
IRF6, HEY1, DLGAP4, ZNF280C, NRN1, SECISBP2L, EPO, ZFP91, SLITRK3, ALG9, NALF1, EYA3, PAK5, PRPS1, STUM, PPP2R2C, WTAP, CNKSR2, RAP1A, COMMD3-BMI1, MAGOHB, SUPT16H, KIAA1549, BMI1, SGCB,
DNER, IFT57, STAG2, VSTM4, DHDDS, HIVEP2, DBN1, FAM8A1, MYL12A, RAPGEFL1, FHIP2A, SYNGR2, ANKRD13A, HSF5, ATG14, SASH1, RAD23B, MYEF2, FUS, ELAPOR1, CTPS1, LNPK, STX3, PYGO2, USP12,
ST6GAL2, USP44, TMEM106B, RANBP2, ARMC1, CAPRIN1, EYA4, WDTC1, DUSP16, EFS, KLF13, GTPBP2, NAP1L5, PLK3, SMG7, ZNF3, TMEM47, ATF7IP2, SH2B3, SNX16, ZDHHC3, RPL15, ATP2A3, NR2C2, VLDLR,
HLTF, GSPT2, GPR107, C8orf88, CDH2, ZC3H7B, SPTSSA, PRKG1, CYTH1, TWF1, MTSS1, XPO1, ATL3, SEMA3A, SMIM15, WLS, ZCCHC8, ARPC5, ZIC3, GSPT1, CREB5, MEX3B, MAP1LC3B, HOXA10, LOXL3,
PIGK, PTGER3, DENND5B, DCAF10, EIF4B, TOR1AIP2, MAPK9, VPS39, MAPK8IP3, CBLN1, YES1, NONO, RETSAT, TRAF7, TOMM70, SLC48A1, FRAS1, ATP6V1A, ST3GAL1, DISP3, RRP1B, GHITM, OLA1, RAB27A, CISD1,
BLCAP, CLASP1, ZNF652, KLHDC10, PARD3B, PPP1R16B, TMEM64, RAPH1, NDRG3, PARD6B, AP3M1, TFAP2B, SETD6, EEF1AKMT2, SHMT1, EMILIN2, HNRNPH1, SLC17A5, XKRX, TPD52L2, SMU1, ENAH, LZTS3, CNOT4, RAB11A,
CALD1, HNRNPC, SH3RF1, UBE2D3, HSPA4, POLE4, HOXB4, PTPRB, ERMN, ONECUT1, SHTN1, C1QL3, WARS2, MTDH, ADCYAP1, ECPAS, HACD3, ZNF281, TENT4B, WAC, POLE3, MTAP, ESRRG, SKIDA1, CRYBG1,
NRL, YWHAZ, NAA20, SNTB2, IRAK2, POU2F2, ANGPTL1, BMP3, MRPS25, TBC1D15, PAN3, CSNK1E, HIPK3, TANC2, NPC1, LRRFIP1, PFKM, SALL2, TNKS2, RETREG1, YWHAQ, CNOT7, LRRC4, SHISA7, CMPK1,
HS6ST1, RHOBTB3, MBD2, PTBP3, NXT2, SPCS2, CMTM4, MIER1, TIPARP, JAKMIP3, MZT1, SOBP, S1PR1, KMT5B, DICER1, CEMIP2, GARIN3, GXYLT1, CUX1, SRSF7, MMP16, MAGI1, ELL2, SATB2, CHGA,
SLC6A6, NEDD4L, RBBP6, GNE, TPD52, UNC5A, XIAP, SMAP1, CDC73, SRRM1, RXRA, RGS5, MEGF11, TMT1A, CPEB3, ATP11A, SORBS2, SDHC, THSD7A, LRRTM1, YWHAG, CHMP4C, SH3KBP1, CPEB1, IPO7,
MMUT, RBBP5, AGFG1, PARD6G, RNF150, ARL5A, ACTL6A, SIX2, LMLN, MTRNR2L1, ZNF664, ZNF398, PCDH9, ARHGEF39, SH2D4B, PRKAR1A, SELENON, SLC7A14, TRIM32, CBL, LRP6, RAB39B, POU3F2, SENP5, ZNF512,
TNKS, USP14, CLASP2, SIAH2, CEP68, SAMD4A, CSNK1G3, MYH10, TNPO1, WWTR1, ADGRE5, DIP2C, ABHD13, C1GALT1, CHST8, TC2N, PCSK1, RMDN3, FOXM1, RELL1, SREK1IP1, TRIM36, SAT1, DNAJA2, PCDHA5,
PCDHA4, DMD, PCDHAC1, PCDHA6, PCDHA1, PCDHA2, FSD1L, PCDHA3, PCDHAC2, PCDHA8, PCDHA9, PCDHA11, PCDHA12, PCDHA13, GGCX, PCDHA10, FIGN, CTSB, PCDHA7, STK4, RBPJ, PPM1H, VKORC1L1, TRABD2B, AK4,
TRIM41, MYT1L, SUZ12, TBX2, MAPK1IP1L, CDKN1C, BICD2, CYLD, FAM120C, CLCN5, FAM135B, SLC71A1, APPL2, WDR1, YIPF5, ELOVL6, PDCD4, DCUN1D4, RAD9A, TPBG, MDK, IRAK3, KRIT1, OSBPL3, NEK9,
FBXW7, UBXN4, BANF1, CCDC117, DCP1A, PPP1R3F, DHX40, RAB14, TFCP2, HIF1AN, PLK2, WDR3, TUBA8, CANX, KCMF1, CPD, RUNX1, ZFHX4, SRGAP2, PER2, SORCS1, MSANTD4, PPIL2, THUMPD3, PHOX2B,
UNKL, APBA2, PHC1, SESTD1, MYO10, VGLL3, SLC25A12, PRRG1, OXSR1, ENPEP, WIPF3, ATP13A3, CD59, ZCCHC2, CRKL, MBLAC2, RAB3D, SND1, BHLHE22, GNAZ, GOLGA3, MEIS2, KLLN, GOT2, B3GALNT2,
RYR3, ABCG1, MGRN1, TMEM167B, CYBRD1, FXR1, C17orf75, PTCHD1, KDM5A, SIN3A, SDK1, FLNC, NR1D2, IGF1, YAF2, ARHGAP26, USP46, AUTS2, DPYSL3, CXCL14, TNRC6C, NSMF, PPP1R11, CALM3, E2F1,
SLC35C1, SOX4, STIM2, ARHGAP44, PID1, WNK1, CAMTA1, MEX3D, TASOR, TFAP2C, ID4, CNBP, CHTF8, YTHDF1, HIC2, GLRA3, INSM1, DCAF12, GPBP1, NCDN, ITGB3, PDS5A, H3-3B, PPP1CB, CBLL1,
KCTD9, MID1, TMEM121B, SUPT7L, SPATA18, KAT6B, STK24, B4GALT6, DTNA, CERT1, MB21D2, SMARCC1, TGFBR2, SMAP2, PHF8, ARID5B, SFMBT1, GMFB, BAK1, IDE, SMARCE1, TAOK1, YIPF6, CHMP7, ETS2,
CHFR, EPN2, SERBP1, PDE12, SSPN, PLAG1, TSC22D3, PLCG1, RNF125, EGR3, TLK2, ANKRD52, SKAP2, CACNG2, PIK3R1, NLN, POU3F1, RBMS3, DESI2, SYNCRIP, AGPAT3, NALF2, MRTFB, LPIN3, MOB3B,
PPP2R5B, NAA40, BCAP29, NIPA1, HS2ST1, ULK1, SESN2, SHB, ANKFY1, SUSD6, MTF1, RREB1, NUFIP2, GPR88, MYRF, CAVIN1, CRK, SLC5A3, ETV1, ZFP36L1, APBB2, TMEM151B, NEXMIF, ARL4A, HAPLN1,
GDAP1, FUT9, E2F3, ENY2, BAHD1, DGKE, DNAJC3, CCND2, FBXO28, RSU1, BCAT1, SLC25A36, IL6R, AGPS, MMP19, UBE2Z, BICDL2, EVI5, RELT, MIDEAS, PHTF2, MOB3C, TBL1X, KIF3C, RAP2B,
ACAP2, IKZF2, SAP30L, RBM33, PFKFB2, VPS36, LDLRAD4, ATAD2B, ZMIZ1, SMG1, E2F7, PAIP2B, WWC2, ARHGAP5, MCTS1, SMURF1, TSC1, SYT11, ANKH, NRP1, ITPRIPL2, CSRNP3, TNRC6B, AIF1L, FAM199X,
CALN1, ACVR2B, ONECUT2, FAR1, FZD3, MAPK1, ZBTB33, CSRNP2, TLL2, INO80D, FGF9, GRB2, PI15, PELI2, EIF5A2, PHIP, ATRX, TFCP2L1, ZNF516, C21orf91, FRMPD4, SREK1, PDE4D, SCAI, LIN7C,
HYCC2, SPTLC2, ZMAT3, ZDHHC21, KCTD2, TMCC1, PURB, RIMS4, RETREG2, TGFBR1, GID4, PDK3, FAM117B, MTCL2, PDE10A, POU2F1, DIXDC1, PCGF5, ADGRL1, ILDR2, RAP2C, TBL1XR1, GNS, HIPK2, IGF1R,
DCBLD2, SMAD4, SLC22A3, DNAJC16, MBNL3, DOK6, NFIA, ICMT, BRWD3, CNOT6, FOXO3, SP1, PGR, OTUD7B, BBX, PCGF3, PRTG, CNOT6L, STRN, HDAC4, NEGR1, CREBRF, CYTH3, AKT3, CACNA1C,
NR3C1, RUNX1T1, SF3B3, SRRM4, MEX3A, CACNA1E, ATF7, DLG2, PPARGC1B, TSPYL5, MKLN1
